positive regulation of macroautophagy
Homo sapiens, Harmonizome dataset GO Biological Process Annotations 2025

Any process, such as recognition of nutrient depletion, that activates or increases the rate of macroautophagy to bring cytosolic macromolecules to the vacuole/lysosome for degradation. (Gene Ontology, GO_0016239)

Link: http://amigo.geneontology.org/amigo/term/GO:0016239
Set type: biological process
Association: gene-biological process associations from curated gene annotations
Measurement: association by literature curation

Genes (79):
- PIP4K2C (phosphatidylinositol-5-phosphate 4-kinase type 2 gamma)
- FBXO7 (F-box protein 7)
- PINK1 (PTEN induced kinase 1)
- BNIP3 (BCL2 interacting protein 3)
- IKBKG (inhibitor of nuclear factor kappa B kinase regulatory subunit gamma)
- UVRAG (UV radiation resistance associated)
- KDR (kinase insert domain receptor)
- PIP4K2A (phosphatidylinositol-5-phosphate 4-kinase type 2 alpha)
- SNX30 (sorting nexin family member 30)
- SPTLC1 (serine palmitoyltransferase long chain base subunit 1)
- SIRT1 (sirtuin 1)
- BNIP3L (BCL2 interacting protein 3 like)
- SH3GLB1 (SH3 domain containing GRB2 like, endophilin B1)
- TSC2 (TSC complex subunit 2)
- WIPI1 (WD repeat domain, phosphoinositide interacting 1)
- SNX7 (sorting nexin 7)
- SLC6A4 (solute carrier family 6 member 4)
- SLC25A4 (solute carrier family 25 member 4)
- RAB3GAP2 (RAB3 GTPase activating non-catalytic protein subunit 2)
- SNX4 (sorting nexin 4)
- LARP1 (La ribonucleoprotein 1, translational regulator)
- SESN1 (sestrin 1)
- DCN (decorin)
- ADRB2 (adrenoceptor beta 2)
- SPTLC2 (serine palmitoyltransferase long chain base subunit 2)
- C9orf72 (C9orf72-SMCR8 complex subunit)
- WDR24 (WD repeat domain 24)
- HSPB8 (heat shock protein family B (small) member 8)
- BAG3 (BAG cochaperone 3)
- SLC25A5 (solute carrier family 25 member 5)
- CALCOCO2 (calcium binding and coiled-coil domain 2)
- LACRT (lacritin)
- TRIM13 (tripartite motif containing 13)
- NHLRC1 (NHL repeat containing E3 ubiquitin protein ligase 1)
- UFL1 (UFM1 specific ligase 1)
- RAB3GAP1 (RAB3 GTPase activating protein catalytic subunit 1)
- ATG2A (autophagy related 2A)
- CDK5RAP3 (CDK5 regulatory subunit associated protein 3)
- SNX18 (sorting nexin 18)
- SESN2 (sestrin 2)
- DDRGK1 (DDRGK domain containing 1)
- TRIM32 (tripartite motif containing 32)
- UBE2A (ubiquitin conjugating enzyme E2 A)
- STING1 (stimulator of interferon response cGAMP interactor 1)
- VPS13D (vacuolar protein sorting 13 homolog D)
- SCOC (short coiled-coil protein)
- SUPT5H (SPT5 homolog, DSIF elongation factor subunit)
- RNF31 (ring finger protein 31)
- KAT5 (lysine acetyltransferase 5)
- PIP4K2B (phosphatidylinositol-5-phosphate 4-kinase type 2 beta)
- AMBRA1 (autophagy and beclin 1 regulator 1)
- NOD2 (nucleotide binding oligomerization domain containing 2)
- ZDHHC19 (zDHHC palmitoyltransferase 19)
- OPTN (optineurin)
- WDR45 (WD repeat domain 45)
- WAC (WW domain containing adaptor with coiled-coil)
- DELE1 (DAP3 binding cell death enhancer 1)
- FYCO1 (FYVE and coiled-coil domain autophagy adaptor 1)
- LRSAM1 (leucine rich repeat and sterile alpha motif containing 1)
- SMCR8 (SMCR8-C9orf72 complex subunit)
- RUFY4 (RUN and FYVE domain containing 4)
- EIF2AK1 (eukaryotic translation initiation factor 2 alpha kinase 1)
- GPSM1 (G protein signaling modulator 1)
- SESN3 (sestrin 3)
- TOM1 (target of myb1 membrane trafficking protein)
- MOAP1 (modulator of apoptosis 1)
- PRKN (parkin RBR E3 ubiquitin protein ligase)
- GNAI3 (G protein subunit alpha i3)
- PAFAH1B2 (platelet activating factor acetylhydrolase 1b catalytic subunit 2)
- CERS1 (ceramide synthase 1)
- STUB1 (STIP1 homology and U-box containing protein 1)
- IRGM (immunity related GTPase M)
- PRKAA2 (protein kinase AMP-activated catalytic subunit alpha 2)
- MAP3K7 (mitogen-activated protein kinase kinase kinase 7)
- ELAPOR1 (endosome-lysosome associated apoptosis and autophagy regulator 1)
- TBK1 (TANK binding kinase 1)
- IL4 (interleukin 4)
- RALB (RAS like proto-oncogene B)
- CSNK2A2 (casein kinase 2 alpha 2)
